insulin-like growth factor receptor signaling pathway (GO:0048009)
Rattus norvegicus, miEAA, GO Annotations indirect mature

microRNAs (10):
- rno-miR-1-3p
- rno-miR-139-5p
- rno-miR-145-5p
- rno-miR-19b-3p
- rno-miR-206-3p
- rno-miR-290
- rno-miR-29a-3p
- rno-miR-30a-5p
- rno-miR-320-3p
- rno-miR-378a-3p
